GO term: 11-cis retinal binding
Species: Bos taurus
Database: Gene Ontology annotations
Description: Binding to 11-cis retinal, an isomer of retinal that plays an important role in the visual process in most vertebrates. 11-cis retinal combines with opsin in the rods (scotopsin) to form rhodopsin or visual purple. Retinal is one of the three compounds that makes up vitamin A.
Identifier: GO:0005502
Synonyms: 11-cis retinaldehyde binding
Parent terms: is a retinal binding
Aspect: molecular function
Evidence codes: IDA direct assay; IEA electronic annotation; ISS sequence or structural similarity

Genes annotated directly (4):
- RHO (rhodopsin): enables, IDA PMID:10926528; IDA PMID:11566136; IDA PMID:27458239
- OPN5 (opsin 5): enables, IEA
- ABCA4 (ATP binding cassette subfamily A member 4): enables, ISS; IEA
- RLBP1 (retinaldehyde binding protein 1): enables, IEA
